# negative regulation of systemic arterial blood pressure

Organism: Mus musculus
Source: Gene Ontology annotations
Aspect: biological process
Evidence codes: IBA biological aspect of ancestor; IEA electronic annotation; IGI genetic interaction; IMP mutant phenotype; ISO sequence orthology

The process that reduces the force with which blood travels through the systemic arterial circulatory system.

Genes annotated directly (12):
- Kcnk6 (potassium inwardly-rectifying channel, subfamily K, member 6): acts upstream of or within, IMP PMID:23637138
- Prcp (prolylcarboxypeptidase (angiotensinase C)): acts upstream of or within, IMP PMID:21297000
- Smtn (smoothelin): acts upstream of or within, IMP PMID:18678771
- Ahr (aryl-hydrocarbon receptor): involved in, IMP PMID:14644620
- Bbs4 (Bardet-Biedl syndrome 4): acts upstream of or within, IMP PMID:18317593
- Nppa (natriuretic peptide type A): involved in, IBA; ISO; IEA
- Ier3 (immediate early response 3): acts upstream of or within, IMP PMID:16166241
- Nedd4l (neural precursor cell expressed, developmentally down-regulated gene 4-like): acts upstream of or within, IMP PMID:18524855
- Arhgap42 (Rho GTPase activating protein 42): acts upstream of or within, IGI with Rhoa (occurs in vascular associated smooth muscle cell) PMID:24335996
- Gpr37l1 (G protein-coupled receptor 37-like 1): involved in, IMP PMID:29625592
- Nppb (natriuretic peptide type B): involved in, IBA; ISO
- Bmpr2 (bone morphogenetic protein receptor type 2): involved in, IEA; ISO

Genes annotated directly: involved in, ISO (7):
Kdr Tac1 Apln Trpv1 Cd36 Tnf Tac4

Genes annotated directly: involved in, ISO; IEA (4):
Crh, Ntsr1, Kl, Adora1

Further genes annotated to more specific terms (12):
- Adra1a (adrenergic receptor, alpha 1a)
- Adra1d (adrenergic receptor, alpha 1d)
- Adrb1 (adrenergic receptor, beta 1)
- Adrb2 (adrenergic receptor, beta 2)
- Adrb3 (adrenergic receptor, beta 3)
- Agt (angiotensinogen)
- Agtr2 (angiotensin II receptor, type 2)
- Calca (calcitonin/calcitonin-related polypeptide, alpha)
- G6pdx (glucose-6-phosphate dehydrogenase X-linked)
- Mas1 (MAS1 proto-oncogene, G protein-coupled receptor)
- Mrgprd (MAS-related GPR, member D)
- Sod2 (superoxide dismutase 2, mitochondrial)

Identifier: GO:0003085
Parent terms: is a negative regulation of blood pressure; part of regulation of systemic arterial blood pressure
Child terms with annotated genes: baroreceptor response to increased systemic arterial blood pressure (3); norepinephrine-epinephrine-mediated vasodilation involved in regulation of systemic arterial blood pressure (3); angiotensin-mediated vasodilation involved in regulation of systemic arterial blood pressure (5); acetylcholine-mediated vasodilation involved in regulation of systemic arterial blood pressure (1)
